microRNA set: PBX2
Species: Homo sapiens
Database: miEAA, TransmiR Transcription factors precursor

microRNAs (3):
- hsa-mir-221
- hsa-mir-222
- hsa-mir-4485
